Gene set: Regulation of T Cell Mediated Cytotoxicity (GO:0001914)
Species: Homo sapiens
Database: Enrichr library GO Biological Process 2026
Set type: genes annotated to a Gene Ontology biological process
Resource: http://www.geneontology.org/

Genes (37):
AGER, AZGP1, CD1A, CD1B, CD1C, CD1D, CD1E, CEACAM1, CYRIB, FADD, HFE, HLA-A, HLA-B, HLA-C, HLA-DRA, HLA-DRB1, HLA-E, HLA-F, HLA-G, IL12A, IL12B, IL12RB1, IL23A, IL23R, KLRC1,
KLRD1, LILRB1, PTPRC, RAET1E, RAET1G, RAET1L, RIPK3, STX7, ULBP1, ULBP2, ULBP3, XCL1
